Organism: Mus musculus
Source: Alliance of Genome Resources curated wild-type expression
Aspect: anatomical structure

Genes expressed here (3):
- Cntn5 (contactin 5): (TS28, RNA in situ) PMID:28346043
- Gad1 (glutamate decarboxylase 1): (TS26, RNA in situ) PMID:22627282
- Med1 (mediator complex subunit 1): (TS28, RNA in situ) PMID:12270043

Structure: ventral nucleus of lateral lemniscus
Identifier: EMAPA:38146
Parent terms: is a nucleus of lateral lemniscus
